Organism: Mus musculus
Source: Alliance of Genome Resources disease annotations
Evidence codes: IEA electronic annotation; TAS traceable author statement

Associated genes (1):
- Sgcg (sarcoglycan, gamma (dystrophin-associated glycoprotein)): implicated, TAS (Sgcg<tm1Mcn>) PMID:9732288; TAS (Sgcg<tm1Mcn>) PMID:10485893; TAS (Sgcg<tm1Mcn>) PMID:14982859; 2 more | implicated via orthology, IEA based on SGCG (Hsa)

Disease: autosomal recessive limb-girdle muscular dystrophy type 2C
An autosomal recessive limb-girdle muscular dystrophy that has material basis in homozygous mutation in the gamma-sarcoglycan gene (SGCG) on chromosome 13q12.
Identifier: DOID:0110277
Synonyms: autosomal recessive limb-girdle muscular dystrophy 5; DMDA; DMDA1; Duchenne-like muscular dystrophy, autosomal recessive, type 1; gamma-sarcoglycanopathy; LGMD2C
Parent terms: is a autosomal recessive limb-girdle muscular dystrophy
